naadp
Homo sapiens, Harmonizome dataset GeneRIF Biological Term Annotations

Set type: biological term
Association: gene-biological term associations from literature-supported statements describing functions of genes
Measurement: association by literature curation

Genes (7):
CD38, LRRK2, MCOLN1, P2RY11, RYR1, TPCN1, TRPM2
